SNRPB2 (Homo sapiens): relations recorded in curated interaction databases

SNRPB2 interacts with ACIN1 (BioGRID) [PMID 35271311]; ALAS1 (IntAct/BioGRID) [PMID 32296183]; ALYREF (BioGRID) [PMID 35271311]; ANXA5 (IntAct/BioGRID) [PMID 27173435]; AQR (IntAct/BioGRID) [PMID 28502770, 33961781]; ARHGAP23 (IntAct/BioGRID) [PMID 32203420]; ATF1 (BioGRID) [PMID 35271311]; ATG12 (IntAct) [PMID 17353931]; BCAS2 (IntAct/BioGRID) [PMID 28502770, 35271311]; BIRC3 (BioGRID) [PMID 30948266]; BUD31 (IntAct) [PMID 28502770]; CALM1 (BioGRID) [PMID 15840729]; CALM2 (BioGRID) [PMID 15840729]; CALM3 (BioGRID) [PMID 15840729]; CAMK1 (IntAct/BioGRID) [PMID 32707033]; CASC3 (IntAct) [PMID 28502770]; CCAR1 (BioGRID) [PMID 35271311]; CCDC12 (BioGRID) [PMID 35271311]; CCDC8 (BioGRID) [PMID 24711643]; CCDC97 (BioGRID) [PMID 33961781]; CCNF (BioGRID) [PMID 33729478]; CD2BP2 (BioGRID) [PMID 28561026]; CDC40 (IntAct/BioGRID) [PMID 28502770, 33961781]; CDC5L (IntAct/BioGRID) [PMID 28502770, 33961781, 35271311]; CDK7 (BioGRID) [PMID 36042349].
SNRPB2 interacts with CEP170 (IntAct) [PMID 35709258]; CHERP (BioGRID/HPRD) [PMID 12234937, 33961781]; CIT (BioGRID) [PMID 31586073]; CMTM6 (IntAct/BioGRID) [PMID 32296183]; COG8 (HPRD) [PMID 11149922]; COIL (BioGRID) [PMID 33961781, 35271311]; COPS5 (BioGRID) [PMID 31950832]; CPNE3 (IntAct/BioGRID) [PMID 27173435]; CPSF6 (IntAct/BioGRID) [PMID 27173435]; CRNKL1 (IntAct/BioGRID) [PMID 28502770, 33961781, 35271311]; CRNN (IntAct/BioGRID) [PMID 27173435]; CS (IntAct/BioGRID) [PMID 27173435]; CSNK1A1 (IntAct/BioGRID) [PMID 32707033]; CUL1 (IntAct/BioGRID) [PMID 21145461]; CUL3 (IntAct/BioGRID) [PMID 21145461]; CUL5 (IntAct/BioGRID) [PMID 21145461]; CWC15 (IntAct/BioGRID) [PMID 28502770, 35831314]; CWC22 (IntAct) [PMID 28502770]; CWF19L1 (BioGRID) [PMID 33961781]; CWF19L2 (BioGRID) [PMID 33961781]; CYLD (BioGRID) [PMID 27591049]; DCPS (BioGRID) [PMID 29478914]; DDRGK1 (BioGRID) [PMID 32807901]; DDX20 (BioGRID/HPRD) [PMID 11149922, 35271311]; DDX23 (BioGRID) [PMID 35271311].
SNRPB2 interacts with DDX39B (BioGRID) [PMID 27684187, 35271311, 35831314]; DDX42 (BioGRID) [PMID 35271311]; DDX46 (BioGRID) [PMID 35831314]; DHX15 (IntAct/BioGRID/HPRD) [PMID 12234937, 29021621, 35831314]; DHX8 (IntAct/BioGRID) [PMID 28502770, 33961781]; DHX9 (BioGRID/HPRD) [PMID 11149922, 35831314]; DNAJC8 (IntAct/BioGRID/HPRD) [PMID 12234937, 27173435, 35271311]; DYRK3 (IntAct/BioGRID) [PMID 32707033]; E2F4 (BioGRID) [PMID 35253629]; EFTUD2 (IntAct/BioGRID) [PMID 28502770, 28515276, 35271311]; EIF4A3 (IntAct/BioGRID) [PMID 22939629, 28502770, 35271311]; EIF5B (IntAct/BioGRID) [PMID 27173435]; ELP2 (BioGRID) [PMID 22863883]; EP300 (BioGRID) [PMID 30110629]; ERBB3 (IntAct/BioGRID) [PMID 31980649]; ERH (BioGRID) [PMID 35271311]; ESR2 (BioGRID) [PMID 29509190]; EWSR1 (BioGRID) [PMID 29884807]; EZH2 (IntAct/BioGRID) [PMID 26496610]; FANCD2 (BioGRID) [PMID 31180492]; FBP1 (BioGRID) [PMID 32041737]; FUS (BioGRID) [PMID 35271311]; GABPB1 (IntAct/BioGRID) [PMID 25416956]; GABPB2 (IntAct/BioGRID) [PMID 32296183]; GEMIN2 (HPRD) [PMID 11149922].
SNRPB2 interacts with GEMIN4 (BioGRID) [PMID 35271311]; GEMIN5 (BioGRID) [PMID 33961781, 35271311]; GOLGA2 (IntAct/BioGRID) [PMID 25416956]; GPATCH11 (BioGRID) [PMID 33961781, 35271311]; GPI (IntAct/BioGRID) [PMID 27173435]; GTF2B (HPRD) [PMID 11149922]; H2AX (BioGRID) [PMID 33961781]; H4C1 (BioGRID) [PMID 30804502]; H4C11 (BioGRID) [PMID 30804502]; H4C12 (BioGRID) [PMID 30804502]; H4C13 (BioGRID) [PMID 30804502]; H4C14 (BioGRID) [PMID 30804502]; H4C15 (BioGRID) [PMID 30804502]; H4C16 (BioGRID) [PMID 30804502]; H4C2 (BioGRID) [PMID 30804502]; H4C3 (BioGRID) [PMID 30804502]; H4C4 (BioGRID) [PMID 30804502]; H4C5 (BioGRID) [PMID 30804502]; H4C6 (BioGRID) [PMID 30804502]; H4C8 (BioGRID) [PMID 30804502]; H4C9 (BioGRID) [PMID 30804502]; HBS1L (HPRD) [PMID 12234937]; HECW2 (BioGRID) [PMID 24163370]; HLA-B (IntAct) [PMID 17353931]; HMBOX1 (IntAct/BioGRID) [PMID 25416956].
SNRPB2 interacts with HMG20B (BioGRID) [PMID 35831314]; HNRNPA1 (BioGRID) [PMID 35831314]; HNRNPA2B1 (BioGRID) [PMID 22863883, 35831314]; HNRNPC (BioGRID) [PMID 35831314]; HNRNPM (BioGRID) [PMID 35831314]; HNRNPUL1 (IntAct/BioGRID) [PMID 22365833]; HOMEZ (IntAct/BioGRID) [PMID 25416956, 32296183]; HSPA8 (BioGRID) [PMID 32687490]; HSPD1 (BioGRID/HPRD) [PMID 12234937, 35831314]; HTATSF1 (BioGRID/HPRD) [PMID 11780068, 33961781, 35271311]; ICE1 (BioGRID) [PMID 33961781]; ICE2 (BioGRID) [PMID 33961781]; IDH2 (IntAct/BioGRID) [PMID 27173435]; IFIT1 (IntAct/BioGRID) [PMID 21642987]; IFIT2 (IntAct/BioGRID) [PMID 21642987]; IFIT3 (IntAct/BioGRID) [PMID 21642987]; IFITM3 (HPRD) [PMID 12234937]; IKBKE (IntAct) [PMID 17353931]; ITSN2 (BioGRID) [PMID 32203420]; JUN (IntAct) [PMID 25609649]; KIF14 (BioGRID) [PMID 31586073]; KIF20A (BioGRID) [PMID 31586073]; KLHL8 (BioGRID) [PMID 33961781]; LARP7 (BioGRID) [PMID 26725010, 29845934]; LIN28A (BioGRID) [PMID 24778252].
SNRPB2 interacts with LIN28B (BioGRID) [PMID 24778252]; LRRK2 (IntAct) [PMID 31046837]; LSM1 (BioGRID) [PMID 29395067]; LSM4 (BioGRID) [PMID 35271311]; MAFB (BioGRID) [PMID 31822558]; MAGOHB (IntAct) [PMID 28502770]; MAP4K2 (BioGRID) [PMID 32640226]; MAP4K3 (BioGRID) [PMID 32640226]; MAP7D1 (IntAct/BioGRID) [PMID 30021884]; MAPT (IntAct) [PMID 35063084]; MAST2 (BioGRID) [PMID 35271311]; MCC (IntAct) [PMID 17353931]; MCM6 (IntAct/BioGRID) [PMID 25416956]; MEPCE (BioGRID) [PMID 24778252]; METTL14 (IntAct/BioGRID) [PMID 29507755]; MFAP1 (BioGRID) [PMID 35271311]; MMS19 (BioGRID) [PMID 22678362]; MRPL12 (IntAct/BioGRID) [PMID 27173435]; MTUS2 (IntAct/BioGRID) [PMID 25416956]; MYC (BioGRID) [PMID 35013218]; MYCN (BioGRID) [PMID 35013218]; NAP1L5 (IntAct/BioGRID) [PMID 32296183]; NCBP1 (IntAct) [PMID 32960270]; NCBP3 (IntAct) [PMID 32960270]; NR2C2 (BioGRID) [PMID 30463901].
SNRPB2 interacts with NRG1 (HPRD) [PMID 12234937]; NSRP1 (BioGRID) [PMID 35271311]; NUPR1 (BioGRID) [PMID 32780723]; OBSL1 (BioGRID) [PMID 24711643]; ODF2 (IntAct) [PMID 35709258]; PA2G4 (IntAct/BioGRID) [PMID 27173435]; PAK4 (IntAct) [PMID 29100370]; PCNP (BioGRID) [PMID 35271311]; PDCD7 (BioGRID) [PMID 33961781]; PDIA3 (IntAct/BioGRID) [PMID 27173435]; PHAX (BioGRID) [PMID 33961781]; PHF5A (IntAct/BioGRID/HPRD) [PMID 12234937, 22939629, 24981860, 33961781, 35831314]; PICK1 (IntAct/BioGRID) [PMID 32296183]; PLEKHA2 (BioGRID) [PMID 35271311]; PLEKHA4 (BioGRID) [PMID 31091453]; PLRG1 (IntAct/BioGRID) [PMID 28502770, 35271311]; PLS3 (IntAct/BioGRID) [PMID 27173435]; PNMA1 (IntAct/BioGRID) [PMID 25416956, 27107012]; PNN (BioGRID) [PMID 35271311]; POU5F1 (BioGRID) [PMID 26687479]; PPIE (BioGRID) [PMID 33961781]; PPIL1 (IntAct) [PMID 28502770]; PPP4R2 (IntAct/BioGRID) [PMID 28330616, 35271311]; PPP4R3A (BioGRID) [PMID 35271311]; PRC1 (BioGRID) [PMID 31586073].
SNRPB2 interacts with PRKRIP1 (IntAct/BioGRID) [PMID 28502770, 33961781]; PRMT1 (BioGRID) [PMID 34728620]; PRPF19 (IntAct) [PMID 28502770]; PRPF3 (BioGRID) [PMID 35271311]; PRPF31 (BioGRID) [PMID 22939629]; PRPF4 (BioGRID) [PMID 22939629]; PRPF40A (BioGRID) [PMID 35271311]; PRPF6 (BioGRID) [PMID 35271311]; PRPF8 (IntAct/BioGRID) [PMID 28502770, 35271311]; PRPSAP2 (BioGRID) [PMID 22863883]; PSMD10 (BioGRID) [PMID 22863883]; PTEN (BioGRID) [PMID 31685992]; PUF60 (BioGRID) [PMID 35831314]; PYGL (IntAct/BioGRID) [PMID 27173435]; RAF1 (BioGRID) [PMID 36244648]; RBM17 (BioGRID/HPRD) [PMID 12234937, 33961781, 35271311, 35831314]; RBM22 (IntAct/BioGRID) [PMID 28502770, 33961781, 35271311]; RBM25 (BioGRID) [PMID 35271311]; RBM39 (BioGRID) [PMID 28302793, 35271311]; RBM8A (IntAct/BioGRID) [PMID 28502770, 35271311]; RBMY1A1 (HPRD) [PMID 11149922]; RBMY1C (HPRD) [PMID 11149922]; RC3H1 (BioGRID) [PMID 30209976]; RCHY1 (BioGRID) [PMID 34091597]; RECQL4 (BioGRID) [PMID 29229926].
SNRPB2 interacts with RIOK1 (BioGRID) [PMID 21081503]; RNF2 (BioGRID) [PMID 24457600]; RNPC3 (BioGRID) [PMID 33961781]; RNPS1 (IntAct) [PMID 17353931]; RPL10 (IntAct/BioGRID) [PMID 26496610]; SAP18 (BioGRID) [PMID 35271311]; SART1 (BioGRID) [PMID 35271311]; SART3 (BioGRID) [PMID 35271311]; SF1 (IntAct/BioGRID) [PMID 26420826, 35831314]; SF3A1 (IntAct/BioGRID/HPRD) [PMID 12234937, 22939629, 27173435, 33961781, 35271311, 35831314]; SF3A2 (IntAct/BioGRID/HPRD) [PMID 9016565, 12234937, 17332742, 33961781, 35271311, 35831314]; SF3A3 (IntAct/BioGRID) [PMID 22939629, 26344197, 27173435, 33961781, 35271311, 35831314]; SF3B1 (BioGRID/HPRD) [PMID 12234937, 22939629, 26344197, 33961781, 35271311, 35831314]; SF3B2 (BioGRID) [PMID 22939629, 33961781, 35271311, 35831314]; SF3B3 (BioGRID/HPRD) [PMID 12234937, 22939629, 33961781, 35271311, 35831314]; SF3B4 (BioGRID/HPRD) [PMID 12234937, 22939629, 33961781, 35271311]; SF3B5 (BioGRID/HPRD) [PMID 12234937, 33961781, 35271311, 35831314]; SF3B6 (BioGRID/HPRD) [PMID 12234937, 22939629, 33961781, 35271311, 35831314]; SKIC8 (BioGRID) [PMID 35271311]; SKP2 (BioGRID) [PMID 22939629]; SLC4A1AP (BioGRID) [PMID 33961781, 35271311]; SLU7 (IntAct/BioGRID) [PMID 28502770, 35831314]; SMN1 (BioGRID/HPRD) [PMID 10556282, 35271311]; SMN2 (BioGRID/HPRD) [PMID 10556282, 35271311]; SMNDC1 (BioGRID/HPRD) [PMID 12234937, 35831314].
SNRPB2 interacts with SMYD2 (IntAct) [PMID 17353931]; SNAI1 (BioGRID) [PMID 29331416]; SND1 (IntAct/BioGRID) [PMID 27173435]; SNRNP200 (IntAct/BioGRID) [PMID 22939629, 28502770, 35271311]; SNRNP40 (IntAct/BioGRID) [PMID 17353931, 28502770, 35271311, 37689310]; SNRNP70 (IntAct/BioGRID/HPRD) [PMID 9016565, 26344197, 28514442, 29802200, 33961781, 35271311]; SNRPA (BioGRID) [PMID 35271311, 35831314]; SNRPA1 (BIND/IntAct/BioGRID/HPRD) [PMID 9716128, 12234937, 22365833, 22939629, 26186194, 26344197 and 6 more]; SNRPB (IntAct/BioGRID/HPRD) [PMID 12234937, 28502770, 33961781, 35271311, 35831314]; SNRPC (BioGRID) [PMID 35271311]; SNRPD1 (IntAct/BioGRID/HPRD) [PMID 12234937, 28502770, 33961781, 35271311, 35831314]; SNRPD2 (IntAct/BioGRID/HPRD) [PMID 12234937, 28502770, 33961781, 35271311, 35831314]; SNRPD3 (IntAct/BioGRID/HPRD) [PMID 12234937, 28502770, 30021884, 33961781, 35831314]; SNRPE (IntAct/BioGRID/HPRD) [PMID 12234937, 28502770, 28514442, 33961781, 35271311, 35831314]; SNRPF (IntAct/BioGRID) [PMID 28502770, 28514442, 33961781, 35271311]; SNRPG (IntAct/BioGRID/HPRD) [PMID 12234937, 28502770, 28514442, 33961781]; SNRPGP15 (IntAct/BioGRID) [PMID 22939629, 28514442]; SNRPN (IntAct/BioGRID/HPRD) [PMID 11149922, 17353931, 28514442, 33961781]; SNUPN (BioGRID) [PMID 33961781]; SNW1 (IntAct/BioGRID) [PMID 20467437, 28502770, 35271311, 35831314]; SOX2 (BioGRID) [PMID 34732716]; SRRM1 (BioGRID) [PMID 16159877, 35271311]; SRRM2 (IntAct/BioGRID) [PMID 22939629, 28502770]; SRRT (BioGRID) [PMID 35271311]; SRSF1 (BioGRID/HPRD) [PMID 12234937, 35831314].
SNRPB2 interacts with SSB (BioGRID) [PMID 26344197]; SUGP1 (IntAct/BioGRID) [PMID 22365833, 33961781]; SYF2 (IntAct) [PMID 28502770]; TAF1 (BIND) [PMID 12808131]; TAF15 (BioGRID) [PMID 29884807]; TGS1 (BioGRID) [PMID 33961781]; THRAP3 (BioGRID) [PMID 35271311]; TNIK (IntAct) [PMID 17353931]; TOE1 (BioGRID) [PMID 33961781]; TRAP1 (IntAct/BioGRID/HPRD) [PMID 12234937, 27173435]; TRIM23 (IntAct/BioGRID) [PMID 32296183]; TRIM27 (IntAct/BioGRID) [PMID 25416956, 32296183]; TRIM67 (BioGRID) [PMID 36215168]; TTC33 (BioGRID) [PMID 35271311]; U2AF1 (HPRD) [PMID 9016565]; U2AF2 (BioGRID/HPRD) [PMID 9016565, 35831314]; U2SURP (BioGRID/HPRD) [PMID 12234937, 33961781, 35831314]; UBE2N (IntAct/BioGRID) [PMID 27173435]; USP11 (BioGRID) [PMID 36490346]; USP39 (BioGRID) [PMID 35271311]; UTP18 (BioGRID) [PMID 30021884]; WBP11 (BioGRID) [PMID 22939629]; WTAP (IntAct/BioGRID) [PMID 29507755]; WWP2 (BioGRID) [PMID 31048545]; XAB2 (IntAct/BioGRID) [PMID 28502770, 33961781].
SNRPB2 interacts with XPO1 (BioGRID) [PMID 26673895]; ZBTB14 (IntAct/BioGRID) [PMID 25416956, 32296183]; ZC3H11A (BioGRID) [PMID 35271311]; ZC3H18 (IntAct/BioGRID) [PMID 29298432, 35271311]; ZNF207 (IntAct/BioGRID) [PMID 27173435]; ZNF346 (BioGRID) [PMID 24778252, 33961781]; ZRANB1 (BioGRID) [PMID 35944360].
SNRPB2 is in a complex with ACIN1 (CORUM) [PMID 12226669]; ALYREF (CORUM) [PMID 11991638, 12226669]; AQR (CORUM) [PMID 11991638, 12226669]; BCAS2 (CORUM) [PMID 12226669]; BUD13 (IntAct/CORUM) [PMID 12226669, 14681455, 30765414, 31744343]; BUD31 (CORUM) [PMID 12226669]; CACTIN (CORUM) [PMID 11991638, 12226669]; CD2BP2 (CORUM) [PMID 12226669]; CDC40 (CORUM) [PMID 11991638, 12226669]; CDC5L (CORUM) [PMID 11991638, 12226669]; CDK12 (CORUM) [PMID 12226669]; CFAP20 (CORUM) [PMID 12226669]; CHERP (CORUM) [PMID 12234937]; CIRBP (CORUM) [PMID 12226669]; CPSF6 (CORUM) [PMID 12226669]; CRNKL1 (CORUM) [PMID 11991638, 12226669]; CTNNBL1 (CORUM) [PMID 12226669]; CWC15 (CORUM) [PMID 11991638, 12226669]; CWC22 (CORUM) [PMID 11991638, 12226669]; CWC27 (CORUM) [PMID 11991638]; DDX17 (CORUM) [PMID 12226669]; DDX20 (CORUM) [PMID 11149922]; DDX23 (CORUM) [PMID 11991638, 12226669]; DDX39B (CORUM) [PMID 12226669]; DDX3X (CORUM) [PMID 12226669].
SNRPB2 is in a complex with DDX41 (CORUM) [PMID 11991638, 12226669]; DDX46 (IntAct/CORUM) [PMID 12226669, 12234937, 14681455, 30765414, 31744343]; DDX5 (CORUM) [PMID 11991638, 12226669]; DHX15 (CORUM) [PMID 12226669, 12234937]; DHX16 (CORUM) [PMID 12226669]; DHX35 (CORUM) [PMID 11991638]; DHX38 (CORUM) [PMID 11991638, 12226669]; DHX8 (CORUM) [PMID 11991638, 12226669]; DHX9 (CORUM) [PMID 11149922, 12226669]; DNAJC8 (CORUM) [PMID 12226669, 12234937]; EFTUD2 (CORUM) [PMID 11991638, 12226669]; EIF4A3 (CORUM) [PMID 11991638, 12226669]; ESS2 (CORUM) [PMID 11991638, 12226669]; FRG1 (CORUM) [PMID 11991638]; GEMIN2 (CORUM) [PMID 11149922]; GEMIN4 (CORUM) [PMID 11149922]; GPATCH1 (CORUM) [PMID 11991638]; GTF2B (CORUM) [PMID 11149922]; HMG20B (CORUM) [PMID 12234937]; HNRNPA1 (CORUM) [PMID 11991638]; HNRNPA2B1 (CORUM) [PMID 11991638]; HNRNPA3 (CORUM) [PMID 11991638]; HNRNPC (CORUM) [PMID 11991638]; HNRNPF (CORUM) [PMID 11991638]; HNRNPH1 (CORUM) [PMID 11991638].
SNRPB2 is in a complex with HNRNPK (CORUM) [PMID 11991638]; HNRNPM (CORUM) [PMID 11991638]; HNRNPR (CORUM) [PMID 11991638]; HNRNPU (CORUM) [PMID 11991638]; HSPD1 (CORUM) [PMID 12234937]; HTATSF1 (IntAct/CORUM) [PMID 12226669, 14681455, 30765414, 31744343]; IGF2BP3 (CORUM) [PMID 12226669]; IK (CORUM) [PMID 12226669]; ISY1 (CORUM) [PMID 11991638, 12226669]; LSM2 (CORUM) [PMID 11991638, 12226669]; LSM3 (CORUM) [PMID 11991638, 12226669]; LSM4 (CORUM) [PMID 12226669]; LSM6 (CORUM) [PMID 12226669]; LSM7 (CORUM) [PMID 12226669]; LUC7L3 (CORUM) [PMID 12226669]; MAGOH (CORUM) [PMID 11991638, 12226669]; MFAP1 (CORUM) [PMID 12226669]; MOV10 (CORUM) [PMID 12226669]; MTREX (CORUM) [PMID 11991638, 12226669]; NCBP1 (CORUM) [PMID 12226669]; NCBP2 (CORUM) [PMID 12226669]; NUDT21 (CORUM) [PMID 12226669]; PABPC1 (CORUM) [PMID 11991638, 12226669]; PAXBP1 (CORUM) [PMID 12226669]; PHF5A (IntAct/CORUM) [PMID 12234937, 14681455, 30765414, 31744343].
SNRPB2 is in a complex with PLRG1 (CORUM) [PMID 11991638, 12226669]; PNN (CORUM) [PMID 11991638]; POLR2A (CORUM) [PMID 11149922]; PPIE (CORUM) [PMID 11991638, 12226669]; PPIH (CORUM) [PMID 12226669]; PPIL1 (CORUM) [PMID 11991638, 12226669]; PPIL2 (CORUM) [PMID 12226669]; PPIL3 (CORUM) [PMID 11991638, 12226669]; PPM1G (CORUM) [PMID 12226669]; PPWD1 (CORUM) [PMID 11991638, 12226669]; PRP4K (CORUM) [PMID 11991638, 12226669]; PRPF18 (CORUM) [PMID 12226669]; PRPF19 (CORUM) [PMID 11991638, 12226669]; PRPF3 (CORUM) [PMID 12226669]; PRPF31 (CORUM) [PMID 12226669]; PRPF4 (CORUM) [PMID 12226669]; PRPF40A (CORUM) [PMID 12226669]; PRPF6 (CORUM) [PMID 11991638, 12226669]; PRPF8 (CORUM) [PMID 11991638, 12226669]; PUF60 (CORUM) [PMID 12226669, 12234937]; RALY (CORUM) [PMID 11991638]; RBM15 (CORUM) [PMID 12226669]; RBM17 (CORUM) [PMID 12226669, 12234937]; RBM22 (CORUM) [PMID 11991638, 12226669]; RBM25 (CORUM) [PMID 12226669].
SNRPB2 is in a complex with RBM39 (CORUM) [PMID 12226669]; RBM8A (CORUM) [PMID 11991638, 12226669]; RBMX (CORUM) [PMID 11991638]; RBMX2 (IntAct) [PMID 14681455, 30765414, 31744343]; RNPS1 (CORUM) [PMID 12226669]; SART1 (CORUM) [PMID 11991638, 12226669]; SF1 (CORUM) [PMID 12226669]; SF3A1 (IntAct/CORUM) [PMID 11991638, 12226669, 12234937, 14681455, 30765414, 31744343]; SF3A2 (IntAct/CORUM) [PMID 11991638, 12226669, 12234937, 14681455, 30765414, 31744343]; SF3A3 (IntAct/CORUM) [PMID 11991638, 12226669, 12234937, 14681455, 30765414, 31744343]; SF3B1 (IntAct/CORUM) [PMID 11991638, 12226669, 12234937, 14681455, 30765414, 31744343]; SF3B2 (IntAct/CORUM) [PMID 11991638, 12226669, 12234937, 14681455, 30765414, 31744343]; SF3B3 (IntAct/CORUM) [PMID 11991638, 12226669, 12234937, 14681455, 30765414, 31744343]; SF3B4 (IntAct/CORUM) [PMID 12226669, 12234937, 14681455, 30765414, 31744343]; SF3B5 (IntAct/CORUM) [PMID 12234937, 14681455, 30765414, 31744343]; SF3B6 (IntAct/CORUM) [PMID 12226669, 12234937, 14681455, 30765414, 31744343]; SLU7 (CORUM) [PMID 11991638, 12226669]; SMNDC1 (CORUM) [PMID 12226669, 12234937]; SMU1 (CORUM) [PMID 12226669]; SNIP1 (IntAct) [PMID 14681455, 30765414, 31744343]; SNRNP200 (CORUM) [PMID 11991638, 12226669]; SNRNP27 (CORUM) [PMID 12226669]; SNRNP40 (CORUM) [PMID 11991638, 12226669]; SNRNP70 (CORUM) [PMID 12226669]; SNRPA (CORUM) [PMID 12226669].
SNRPB2 is in a complex with SNRPA1 (IntAct/CORUM) [PMID 11991638, 12226669, 12234937, 14681455, 30765414, 31744343]; SNRPB (IntAct/CORUM) [PMID 11149922, 11991638, 12226669, 12234937, 14681455, 30765414 and 1 more]; SNRPC (CORUM) [PMID 12226669]; SNRPD1 (IntAct/CORUM) [PMID 11991638, 12226669, 12234937, 14681455, 30765414, 31744343]; SNRPD2 (IntAct/CORUM) [PMID 11991638, 12226669, 12234937, 14681455, 30765414, 31744343]; SNRPD3 (IntAct/CORUM) [PMID 11991638, 12226669, 12234937, 14681455, 30765414, 31744343]; SNRPE (IntAct/CORUM) [PMID 11991638, 12226669, 12234937, 14681455, 30765414, 31744343]; SNRPF (IntAct/CORUM) [PMID 11991638, 12226669, 12234937, 14681455, 30765414, 31744343]; SNRPG (IntAct/CORUM) [PMID 11991638, 12226669, 12234937, 14681455, 30765414, 31744343]; SNRPN (CORUM) [PMID 11149922]; SNU13 (CORUM) [PMID 12226669]; SNW1 (CORUM) [PMID 11991638, 12226669]; SPEN (CORUM) [PMID 12226669]; SRRM1 (CORUM) [PMID 11991638, 12226669]; SRRM2 (CORUM) [PMID 11991638, 12226669]; SRRT (CORUM) [PMID 12226669]; SRSF1 (CORUM) [PMID 11991638, 12226669, 12234937]; SRSF11 (CORUM) [PMID 12226669]; SRSF2 (CORUM) [PMID 12226669]; SRSF3 (CORUM) [PMID 12226669]; SRSF4 (CORUM) [PMID 12226669]; SRSF5 (CORUM) [PMID 12226669]; SRSF6 (CORUM) [PMID 12226669]; SRSF7 (CORUM) [PMID 12226669]; SRSF9 (CORUM) [PMID 12226669].
SNRPB2 is in a complex with SYF2 (CORUM) [PMID 11991638, 12226669]; SYNCRIP (CORUM) [PMID 11991638]; TBP (CORUM) [PMID 11149922]; TCERG1 (CORUM) [PMID 12226669]; TFIP11 (CORUM) [PMID 11991638, 12226669]; THOC1 (CORUM) [PMID 12226669]; THOC2 (CORUM) [PMID 12226669]; THOC3 (CORUM) [PMID 12226669]; THOC5 (CORUM) [PMID 12226669]; THOC6 (CORUM) [PMID 12226669]; THOC7 (CORUM) [PMID 12226669]; TRA2B (CORUM) [PMID 12226669]; TRAP1 (CORUM) [PMID 12234937]; TRIR (CORUM) [PMID 12226669]; TXNL4A (CORUM) [PMID 12226669]; U2AF1 (CORUM) [PMID 11991638, 12226669, 12234937]; U2AF2 (CORUM) [PMID 12226669, 12234937]; U2SURP (CORUM) [PMID 12226669, 12234937]; USP39 (CORUM) [PMID 12226669]; VIRMA (CORUM) [PMID 12226669]; WBP11 (CORUM) [PMID 12226669]; WDR83 (CORUM) [PMID 11991638]; WTAP (CORUM) [PMID 12226669]; XAB2 (CORUM) [PMID 11991638, 12226669]; ZCCHC8 (CORUM) [PMID 11991638].
SNRPB2 is in a complex with ZNF207 (CORUM) [PMID 12226669].